essential tremor
Homo sapiens, GenCC gene-disease validity submissions

Identifier: MONDO:0003233

Genes (1):
- TUB (TUB bipartite transcription factor): limited (autosomal dominant, Ambry Genetics)
